# Negative Regulation of Stress Fiber Assembly (GO:0051497)

Organism: Homo sapiens
Source: Enrichr library GO Biological Process 2026
Set type: genes annotated to a Gene Ontology biological process
Resource: http://www.geneontology.org/

Genes (23):
ARAP1, ARHGAP28, ARHGAP6, ARHGEF18, CGNL1, CLASP1, CLASP2, DLC1, F11R, INPP5K, MYOC, PAK2, PFN1, PHLDB2, PIK3R1, PPFIA1, RHPN1, RHPN2, TACSTD2, TJP1, TMEFF2, WAS, WASF2
